Organism: Homo sapiens
Source: Enrichr library Rare Diseases AutoRIF ARCHS4 Predictions
Set type: genes associated with a disease
Resource: https://amp.pharm.mssm.edu/geneshot/

Genes (200):
SQOR, ALOX5, TLR8, TNFRSF1B, SIGLEC1, FGR, SUSD6, IL10RA, FERMT3, SRC, NCF4, VASP, AOAH, AQP9, VAV1, TNFAIP2, MYO1G, PRKCD, PPP1R18, TGFB1, IRF5, PLBD1, GPR84, PLEKHO1, CLEC4E,
SLC11A1, GBP2, SIRPA, SECTM1, ARHGAP27, LILRB1, TBXAS1, MYO1F, AMPD3, LILRB5, TICAM1, STAT6, TYROBP, SPI1, GPSM3, NFKB2, NFKBIE, PTAFR, ARAP1, GRN, PLEKHO2, RHOG, CTSZ, TLR2, IRAK2,
PIM3, EHD1, SLC43A2, RPS6KA1, MAPKAPK2, SMAP2, IFNGR2, RNF19B, ITGAM, TNFAIP8, CASP5, NINJ1, IRF9, HK3, PIK3AP1, FMNL1, SIGLEC14, ICAM1, CFP, CSF1R, CCR1, LILRA6, CD4, FCGRT, APOL6,
ELF4, NCKAP1L, MMP19, PFKFB3, TLR4, SLC2A6, CYBB, PARP12, GMIP, CD163, WIPF1, IL1RN, NCF1B, ZC3H12A, NCF1C, HLA-E, ARHGAP30, C5AR1, NADK, FCER1G, EMILIN2, EFHD2, ACSL1, PARP14, CTSS,
CYTH4, SLAMF7, TMEM127, CD14, MX2, CD300LB, NOD2, DOCK2, PIK3R5, LYN, OAS2, IFI30, LILRB4, APOBR, UNC93B1, C3AR1, TCIRG1, IL6R, ADAM8, DHX58, MPEG1, LILRB3, CD68, MAN2B1, CXCL16,
OSCAR, CCR5, IL17RA, PLAUR, MGAT1, PSAP, THEMIS2, NFAM1, PPM1M, ADA2, SOCS3, ITGAX, CYTH1, N4BP1, RELB, LACTB, TNIP1, TNFRSF14, SBNO2, SOD2, NPL, LSP1, LGALS9, CEBPB, PLCB2,
FCGR2B, TAP1, STX11, MOB3C, GPR132, SIGLEC9, IRF1, GRAMD1A, ADGRE2, NCF2, HLA-B, SLC15A3, CHST15, CD274, MYO9B, OGFR, LRRC25, HELZ2, LCP2, TRAF1, ARRB2, NFKB1, RIN3, RAPGEF1, CCRL2,
LCP1, STK40, WAS, TOM1, LAPTM5, PARP10, CD53, PILRA, LITAF, ADORA2A, TYMP, PTPN6, GNAI2, CSF2RB, ELL, RASSF5, AP5B1, STXBP2, NCF1, HCK, LILRB2, BCL3, HCLS1, TRIM25, HLA-A

Gene list: Hyper-IgD syndrome
